Transcription factor: LEU3 (leucine-responsive transcriptional regulator LEU3)
Species: Saccharomyces cerevisiae
Database: TFLink, small-scale evidence

Targets (17):
- BAP3 (amino acid transporter BAP3): northern blot [Yeastract]; PMID 9822825, 24170807
- BAT1 (branched-chain-amino-acid transaminase BAT1): array technology/partial DNA sequence identification by hybridization,chromatin immunoprecipitation array,chromatin immunoprecipitation assay,northern blot,tag visualisation by fluorescence [GTRD,Yeastract]; PMID 16923194, 22416120, 28912343, 15343339, 20385592, 15145054 and 3 more
- BAT2 (branched-chain-amino-acid transaminase BAT2): array technology/partial DNA sequence identification by hybridization,chromatin immunoprecipitation assay,northern blot [Yeastract]; PMID 15949974, 24170807, 28912343
- DAL81 (Dal81p): tag visualisation by enzyme assay [Yeastract]; PMID 24170807, 20581295
- GDH1 (glutamate dehydrogenase (NADP(+)) GDH1): array technology/partial DNA sequence identification by hybridization,chromatin immunoprecipitation assay,electrophoretic mobility shift assay,northern blot [GTRD,Yeastract]; PMID 8887639, 20385592, 7799961, 27924024, 24170807
- HIS4 (trifunctional histidinol dehydrogenase/phosphoribosyl-AMP cyclohydrolase/phosphoribosyl-ATP diphosphatase): northern blot [Yeastract]; PMID 24170807, 28912343
- ILV2 (acetolactate synthase catalytic subunit): array technology/partial DNA sequence identification by hybridization,chromatin immunoprecipitation array,chromatin immunoprecipitation assay,electrophoretic mobility shift assay,tag visualisation by enzyme assay,tag visualisation by fluorescence [GTRD,Yeastract]; PMID 8887639, 16923194, 22416120, 15343339, 20385592, 27924024 and 3 more
- ILV3 (dihydroxy-acid dehydratase ILV3): array technology/partial DNA sequence identification by hybridization,chromatin immunoprecipitation array,chromatin immunoprecipitation assay,tag visualisation by fluorescence [GTRD,Yeastract]; PMID 16923194, 22416120, 15343339, 20385592, 15145054, 27924024 and 2 more
- ILV5 (ketol-acid reductoisomerase): array technology/partial DNA sequence identification by hybridization,chromatin immunoprecipitation array,chromatin immunoprecipitation assay,quantitative reverse transcription pcr,tag visualisation by fluorescence [GTRD,Yeastract]; PMID 16923194, 22416120, 28912343, 15343339, 25280745, 20385592 and 4 more
- LEU1 (3-isopropylmalate dehydratase LEU1): array technology/partial DNA sequence identification by hybridization,chromatin immunoprecipitation array,chromatin immunoprecipitation assay,enzymatic study,northern blot,tag visualisation by enzyme assay,tag visualisation by fluorescence,tag visualisation by luciferase assay [GTRD,Yeastract]; PMID 16923194, 22416120, 15343339, 20385592, 15145054, 20008079 and 6 more
- LEU2 (3-isopropylmalate dehydrogenase): array technology/partial DNA sequence identification by hybridization,chromatin immunoprecipitation assay,electrophoretic mobility shift assay,enzymatic study,northern blot,tag visualisation by enzyme assay,tag visualisation by fluorescence [Yeastract]; PMID 8887639, 16923194, 22416120, 9651335, 15145054, 2195025 and 6 more
- LEU4 (2-isopropylmalate synthase LEU4): array technology/partial DNA sequence identification by hybridization,chromatin immunoprecipitation array,chromatin immunoprecipitation assay,northern blot,quantitative reverse transcription pcr,tag visualisation by enzyme assay,tag visualisation by fluorescence [GTRD,Yeastract]; PMID 16923194, 22416120, 15343339, 20385592, 25280745, 27924024 and 4 more
- UGA1 (4-aminobutyrate transaminase): reverse transcription pcr [Yeastract]; PMID 21708130, 24170807
- UGA2 (succinate-semialdehyde dehydrogenase (NAD(P)(+))): reverse transcription pcr [Yeastract]; PMID 21708130, 24170807
- UGA3 (Uga3p): tag visualisation by enzyme assay [Yeastract]; PMID 24170807, 20581295
- UGA4 (Uga4p): reverse transcription pcr,tag visualisation by enzyme assay [Yeastract]; PMID 24170807, 21708130, 29058647, 20581295
- YBT1 (bile acid-transporting ATPase YBT1): array technology/partial DNA sequence identification by hybridization,chromatin immunoprecipitation array,chromatin immunoprecipitation assay,northern blot,tag visualisation by fluorescence [Yeastract]; PMID 16923194, 22416120, 28912343, 15343339, 20385592, 15145054 and 2 more
